# Colon_Barrier07_46genes

Organism: Homo sapiens
Source: GeneSigDB
Tissue: Colon
Study organism: Human
Platform: affy_U133A
Source paper: PMID 17043639, Table41

Table 4. Overexpressed genes in patients who developed a recurrence

Genes (42):
- AHI1 (Abelson helper integration site 1)
- ANG (angiogenin)
- ANXA2 (annexin A2)
- ARL1 (ARF like GTPase 1)
- CFH (complement factor H)
- CIAO1 (cytosolic iron-sulfur assembly component 1)
- CNPY2 (canopy FGF signaling regulator 2)
- COPS8 (COP9 signalosome subunit 8)
- DNAJC12 (DnaJ heat shock protein family (Hsp40) member C12)
- ERGIC2 (ERGIC and golgi 2)
- EXT2 (exostosin glycosyltransferase 2)
- FOXO1 (forkhead box O1)
- GPHRB (golgi pH regulator B)
- GPR171 (G protein-coupled receptor 171)
- HGD (homogentisate 1,2-dioxygenase)
- ITM2A (integral membrane protein 2A)
- KDELR3 (KDEL endoplasmic reticulum protein retention receptor 3)
- METTL9 (methyltransferase 9, His-X-His N1(pi)-histidine)
- NDEL1 (nudE neurodevelopment protein 1 like 1)
- NME7 (NME/NM23 family member 7)
- PDHB (pyruvate dehydrogenase E1 subunit beta)
- POLD3 (DNA polymerase delta 3, accessory subunit)
- PSMC2 (proteasome 26S subunit, ATPase 2)
- PWP1 (PWP1 homolog, endonuclein)
- RPN2 (ribophorin II)
- SAR1A (secretion associated Ras related GTPase 1A)
- SCEL (sciellin)
- SEC62 (SEC62 preprotein translocation factor)
- SLC18A1 (solute carrier family 18 member A1)
- SLCO4A1 (solute carrier organic anion transporter family member 4A1)
- SNU13 (small nuclear ribonucleoprotein 13)
- SRP72 (signal recognition particle 72)
- SULT1C2 (sulfotransferase family 1C member 2)
- TENT5A (terminal nucleotidyltransferase 5A)
- THOC2 (THO complex subunit 2)
- TIMM17A (translocase of inner mitochondrial membrane 17A)
- TRIM2 (tripartite motif containing 2)
- UGGT1 (UDP-glucose glycoprotein glucosyltransferase 1)
- WDHD1 (WD repeat and HMG-box DNA binding protein 1)
- XPNPEP1 (X-prolyl aminopeptidase 1)
- YIPF1 (Yip1 domain family member 1)
- YIPF6 (Yip1 domain family member 6)
